Organism: Mus musculus
Source: MSigDB 2026.2.Mm, Mammalian Phenotype Ontology

Members (10):
Lep, Wdr13, Gcgr, Ctrb1, Oprm1, Prss3b, Epgn, Grb10, Gcg, Ogt

Gene list: MP_INCREASED_PANCREAS_WEIGHT
increase in the average weight of the organ that secretes pancreatic juice into the duodenum and secretes glucagon and insulin into the bloodstream
Exact source: MP:0009108
